# Hypoinsulinemia

Organism: Rattus norvegicus
Source: Rat Genome Database disease ontology annotations
Evidence codes: ISO sequence orthology

A decreased concentration of insulin in the blood.

Genes annotated directly (1):
- Ucp3 (uncoupling protein 3): ISO PMID:10935638

Identifier: DOID:9002188
Parent terms: is a glucose metabolism disease
